Organism: Rattus norvegicus
Source: Alliance of Genome Resources disease annotations
Evidence codes: IEA electronic annotation

Associated genes (1):
- Pdk3 (pyruvate dehydrogenase kinase 3): implicated via orthology, IEA based on PDK3 (Hsa)

Disease: Charcot-Marie-Tooth disease X-linked dominant 6
A Charcot-Marie-Tooth disease X-linked that has material basis in mutation in the PDK3 gene on chromosome Xp22.
Identifier: DOID:0110207
Synonyms: CHARCOT-MARIE-TOOTH NEUROPATHY, X-LINKED DOMINANT, 6; CMT6X; CMTX6; X-linked Charcot-Marie-Tooth disease type 6
Parent terms: is a Charcot-Marie-Tooth disease type X; is a X-linked dominant disease
